# acetyl-CoA metabolic process

Organism: Saccharomyces cerevisiae S288C
Source: Gene Ontology annotations
Aspect: biological process
Evidence codes: IBA biological aspect of ancestor; IEA electronic annotation

The chemical reactions and pathways involving acetyl-CoA, a derivative of coenzyme A in which the sulfhydryl group is acetylated; it is a metabolite derived from several pathways (e.g. glycolysis, fatty acid oxidation, amino-acid catabolism) and is further metabolized by the tricarboxylic acid cycle. It is a key intermediate in lipid and terpenoid biosynthesis.

Genes annotated directly (1):
- ERG13 (hydroxymethylglutaryl-CoA synthase): involved in, IEA; IBA

Further genes annotated to more specific terms (12):
- ACC1 (acetyl-CoA carboxylase ACC1)
- ACS1 (acetate--CoA ligase 1)
- ACS2 (acetate--CoA ligase ACS2)
- CIT1 (citrate (Si)-synthase CIT1)
- ERG12 (mevalonate kinase)
- ERG8 (phosphomevalonate kinase)
- LAT1 (dihydrolipoyllysine-residue acetyltransferase)
- LPD1 (dihydrolipoyl dehydrogenase)
- MVD1 (diphosphomevalonate decarboxylase MVD1)
- PDA1 (pyruvate dehydrogenase (acetyl-transferring) subunit E1 alpha)
- PDB1 (pyruvate dehydrogenase (acetyl-transferring) subunit E1 beta)
- PDX1 (Pdx1p)

Identifier: GO:0006084
Synonyms: acetyl coenzyme A metabolic process; acetyl coenzyme A metabolism; acetyl-CoA metabolism
Parent terms: is a acyl-CoA metabolic process
Child terms with annotated genes: acetyl-CoA biosynthetic process (8); isopentenyl diphosphate biosynthetic process, mevalonate pathway (3); acetyl-CoA catabolic process (1)
